# POU2F2

Organism: Homo sapiens
Source: Enrichr library Transcription Factor PPIs
Set type: proteins that physically interact with the named protein or belong to its complex

Genes (13):
HMGB2, XRCC6, TXNRD1, ESR1, NR3C1, TBP, RXRA, PGR, HMGA1, MNAT1, POU2AF1, AR, UBC
